Pathway: Cleavage of the damaged purine
Species: Rattus norvegicus
Database: Reactome, Enrichment Map gene sets
Identifier: R-RNO-110331.1
Note: members projected from human orthologs

Genes (26):
- Acd (ACD, shelterin complex subunit and telomerase recruitment factor)
- ENSRNOG00000062927
- ENSRNOG00000066901
- H2ab2 (H2A.B variant histone 2)
- H2ac10 (H2A clustered histone 10)
- H2ac18 (H2A clustered histone 18)
- H2ac4 (H2A clustered histone 4)
- H2aj (H2A.J histone)
- H2ax (H2A.X variant histone)
- H2az2 (H2A.Z variant histone 2)
- H2bc1 (H2B clustered histone 1)
- H2bc12 (H2B clustered histone 12)
- H2bc27 (H2B clustered histone 27)
- H4c1 (H4 clustered histone 1)
- Hist1h2bc
- Hist1h2bo (histone cluster 1 H2B family member O)
- Hist1h2bq (histone cluster 1 H2B family member Q)
- Mpg (N-methylpurine-DNA glycosylase)
- Mutyh (mutY DNA glycosylase)
- Neil3 (nei-like DNA glycosylase 3)
- Ogg1 (8-oxoguanine DNA glycosylase)
- Pot1 (protection of telomeres 1)
- Terf1 (telomeric repeat binding factor 1)
- Terf2 (telomeric repeat binding factor 2)
- Terf2ip (TERF2 interacting protein)
- Tinf2 (TERF1 interacting nuclear factor 2)
